Transcription factor: Tbp (TATA binding protein)
Species: Drosophila melanogaster
Database: TransmiR v3, ChIP-seq

Level 1: binding at a predicted promoter (79):
- dme-mir-1
- dme-mir-10
- dme-mir-1003
- dme-mir-1010
- dme-mir-1012
- dme-mir-1013
- dme-mir-1015
- dme-mir-10404
- dme-mir-11
- dme-mir-12
- dme-mir-124
- dme-mir-13a
- dme-mir-13b-1
- dme-mir-13b-2
- dme-mir-14
- dme-mir-184
- dme-mir-2282
- dme-mir-2283
- dme-mir-2489
- dme-mir-2491
- dme-mir-2492
- dme-mir-2493
- dme-mir-263a
- dme-mir-276a
- dme-mir-279
- dme-mir-281-1
- dme-mir-281-2
- dme-mir-283
- dme-mir-286
- dme-mir-2a-1
- dme-mir-2a-2
- dme-mir-2b-1
- dme-mir-2b-2
- dme-mir-2c
- dme-mir-3
- dme-mir-304
- dme-mir-308
- dme-mir-309
- dme-mir-33
- dme-mir-3644
- dme-mir-4
- dme-mir-4910
- dme-mir-4912
- dme-mir-4941
- dme-mir-4943
- dme-mir-4944
- dme-mir-4946
- dme-mir-4949
- dme-mir-4951
- dme-mir-4956
- dme-mir-4957
- dme-mir-4962
- dme-mir-4964
- dme-mir-4965
- dme-mir-4968
- dme-mir-4971
- dme-mir-4977
- dme-mir-4984
- dme-mir-4987
- dme-mir-5
- dme-mir-6-1
- dme-mir-6-2
- dme-mir-6-3
- dme-mir-7
- dme-mir-92a
- dme-mir-92b
- dme-mir-9371
- dme-mir-9374
- dme-mir-9377
- dme-mir-9380
- dme-mir-965
- dme-mir-966
- dme-mir-967
- dme-mir-993
- dme-mir-995
- dme-mir-996
- dme-mir-997
- dme-mir-998
- dme-mir-9a
